DRG2 (Homo sapiens): relations recorded in curated interaction databases

DRG2 interacts with ACADSB (BioGRID) [PMID 33957083]; ADSL (BioGRID) [PMID 22863883]; API5 (BioGRID) [PMID 22863883]; C5orf22 (BioGRID) [PMID 35831314]; CCNF (BioGRID) [PMID 36114006]; CEP170 (IntAct/BioGRID) [PMID 26638075]; CFTR (IntAct) [PMID 36012204]; CUL1 (BioGRID) [PMID 22450327]; DDR1 (BioGRID) [PMID 21398698]; DDX55 (BioGRID) [PMID 26344197]; DHPS (BioGRID) [PMID 33957083]; DNAJC1 (BioGRID) [PMID 33957083]; DNAJC2 (BioGRID) [PMID 33957083]; DYNLRB1 (BioGRID) [PMID 28718761]; EHD1 (BioGRID) [PMID 22863883]; EIF4A3 (IntAct/BioGRID) [PMID 32296183]; EP300 (BioGRID) [PMID 33742100]; EZH2 (BioGRID) [PMID 36517590]; FKBP5 (BioGRID) [PMID 33957083]; HDAC1 (BioGRID) [PMID 34709266]; HDLBP (BioGRID) [PMID 36244648]; HSCB (IntAct/BioGRID) [PMID 28380382]; HSPA14 (BioGRID) [PMID 33957083]; HSPA8 (IntAct/BioGRID) [PMID 26186194, 28514442, 33961781]; IARS2 (BioGRID) [PMID 33957083].
DRG2 interacts with JMJD7 (IntAct/BioGRID) [PMID 32296183]; JPH3 (IntAct) [PMID 32814053]; KCNE3 (BioGRID) [PMID 33961781]; KDM1A (BioGRID) [PMID 34709266]; LRRK2 (IntAct) [PMID 31046837]; MAPK13 (BioGRID) [PMID 33961781]; MAX (IntAct) [PMID 20195357]; MKI67 (IntAct/BioGRID) [PMID 26949251]; NAB2 (IntAct/BioGRID) [PMID 32296183]; NR2C2 (BioGRID) [PMID 30463901]; NT5C2 (BioGRID) [PMID 22863883]; PHF21A (BioGRID) [PMID 34709266]; PRKN (BioGRID) [PMID 35256949, 35509820]; RAF1 (BioGRID) [PMID 36244648]; RCN2 (BioGRID) [PMID 33957083]; RHOF (BioGRID) [PMID 31871319]; RHOJ (BioGRID) [PMID 31871319]; RSBN1L (BioGRID) [PMID 22939629]; RWDD1 (IntAct/BioGRID/HPRD) [PMID 15676025, 16189514, 22939629, 25416956, 26186194, 26344197 and 4 more]; SCLT1 (IntAct/BioGRID) [PMID 26638075]; SKP1 (BioGRID) [PMID 22450327]; SNCA (BioGRID) [PMID 36634849]; SNIP1 (BioGRID) [PMID 35945219]; SPRED1 (IntAct) [PMID 32814053]; TIPARP (BioGRID) [PMID 35439318].
DRG2 interacts with TMX3 (BioGRID) [PMID 33957083]; TNFRSF1B (BioGRID) [PMID 33961781]; TOLLIP (BioGRID) [PMID 33545068]; TRIM28 (BioGRID) [PMID 29955894]; TRIM54 (BioGRID) [PMID 31391242]; TRIM67 (BioGRID) [PMID 36215168]; TSSK3 (IntAct/BioGRID) [PMID 32296183]; UBE2R2 (BioGRID) [PMID 22863883]; XPO1 (BioGRID) [PMID 26673895]; YWHAH (IntAct/BioGRID) [PMID 36931259].